# IRF9 (interferon regulatory factor 9)

Organism: Homo sapiens
Source: ChEA3 tissue library, colon
Content: genes co-expressed with the factor in samples of this tissue

Co-expressed genes (300):
PSMB9, GMIP, IFITM1, FERMT3, NCF4, UBA7, TIPE2, SNX20, PSMB8, DENND2D, UBE2L6, CD2, PLAAT4, MSRB1, GAPT, UNC13D, B2M, IL16, GMFG, CASP1, CYTIP, UBASH3A, ISG20, SLA, CD5,
HCST, CD247, SPOCK2, PTPN6, SMAP2, PCED1B, CIMAP1B, PTPN7, GRAP2, ALOX5AP, SIRPG, TAP1, NPL, SELPLG, ARHGAP25, RASSF5, NRROS, TRBV5-1, LIMD2, USF1, LSP1, PLD4, DOK3, SH2D1A, SHISA5,
CD3D, TNFRSF1A, TCIRG1, PHF11, LST1, CD52, CD180, HCG4P11, WIPF1, GBP2, GIMAP2, CYTH1, XXBAC-BPG246D15.9, NLRC5, WAS, TMIGD2, CD27, ZBP1, IFITM2, SBNO2, ARHGAP9, DOK2, TRGV9, IRF1, SLC31A2,
LPXN, PARVG, CARD16, IGFLR1, TRBV6-5, TAGLN2, LYL1, ITGB2, CD28, CD14, NAGK, BIN2, CD7, STXBP2, ALOX5, EPSTI1, SPI1, CD300A, CEACAM3, STAT6, RAC2, IFI35, TRBV19, HSH2D, IL2RB,
CD74, ITGB7, TMC8, GIMAP4, FASLG, TSC22D4, CYTH4, STAT2, DHX58, THEMIS2, C1orf162, APOL2, NKG7, MYD88, TRBV18, SCML4, RGS14, SP110, TRAV12-2, ARHGDIB, FES, PARP9, UBXN11, FYB1, MYO1G,
OAS2, RHOG, TIGIT, CD53, IFFO1, TYMP, ZNF672, STARD5, GIMAP1, TECPR1, SP140, CCR1, SLAMF1, CISH, LRRC25, AIM2, POU2F2, PSTPIP1, CD6, TRAV9-2, CD4, IRF7, INPP5D, CXCR2P1, CYBA,
GPR25, GLIPR2, TRBV6-2, IL17RA, SHKBP1, LITAF, CORO7, ADCY7, XCL2, PLPP5, CNPY3, ARHGAP30, PML, TRBV6-1, TRAF3IP3, CEACAM21, TRIM38, LAPTM5, TMEM175, SECTM1, TRBV7-2, CAPZB, SEPTIN1, APBB1IP, LY96,
CSF2RB, GRB2, SLA2, PSMB10, MSL3, SYVN1, DOK1, GPSM3, HCK, CD37, CD40LG, SAMD9L, STAT5A, CSTA, IFITM3, PTK2B, KLHDC7B, CLEC2B, EVL, PF4, TRBV6-6, CD300C, HCLS1, JAK3, P2RX1,
TRBV7-6, ARAP1, TRAPPC14, GZMK, CPNE5, R3HDM4, CD96, TRBV14, FLT3LG, ITGAL, SUSD3, GIMAP7, STX11, RGS19, HLA-DMB, TRAV19, EMP3, LAG3, ELL, NCF1, PILRA, NECAP2, CASP8, CFP, SASH3,
TAPBPL, CD3E, TRBV28, RNASET2, TFEB, C16orf54, BTN3A1, SPSB3, CLEC4A, SLAMF6, EVI2B, TNFRSF14, YPEL3, MED25, NCF1C, NBEAL2, SIT1, DPEP2, THEMIS, ABCD2, MAST3, CORO1A, GZMB, PARP10, ARRB2,
FGD3, GPR65, JAML, PTPRCAP, MLKL, FKBP15, FCMR, PYCARD, TMEM140, RAB24, ICAM3, PTPRC, BATF, KCNAB2, ADGRE5, LCK, IL3RA, LIME1, TRBV10-3, TRAV10, SH2D3C, YIPF1, PLCB2, AIF1, IL10RB,
CD48, NFE2, TEPSIN, VAMP1, TRAV21, MEI1, TRAV1-2, ARSA, SLC43A2, LILRB1, HLA-E, SIRPB2, TRABD, CCR2, TNFSF13, CTB-133G6.1, NMI, LCP1, C19orf38, FOXP3, EVI2A, GBP1, FAM78A, LAT, CEACAM4
